Gene group: Mrna methyltransferases (MRNAMT)
Species: Drosophila melanogaster
Database: FlyBase gene groups
Identifier: FBgg0001157
Parent terms: subgroup of Rna methyltransferases (RNAMT)

Members (3):
- Mettl3 (Methyltransferase like 3)
- CG7544 (uncharacterized protein)
- Rnmt (RNA guanine-7 methyltransferase)
